Set: MASTOCYTOSIS
Species: Homo sapiens
Database: Enrichr library GWAS Catalog 2025
Set type: genes mapped to variants associated with a trait
Resource: https://www.ebi.ac.uk/gwas

Genes (15):
ABCA2, ARHGAP42, CSNK1E, CYP2B6, FTCD, FXR1, MOCS1, MSH5, OR51Q1, PDE4DIP, PRPF31, RPTN, S100A7A, TRPV6, ZNF134
